Organism: Arabidopsis thaliana
Source: Gene Ontology annotations
Aspect: cellular component
Evidence codes: TAS traceable author statement

Genes annotated directly (2):
- ABI1 (Protein phosphatase 2C family protein): part of, TAS PMID:9869399
- ABI2 (Protein phosphatase 2C family protein): part of, TAS PMID:9869399

Further genes annotated to more specific terms (32):
- AT1G03960 (Calcium-binding EF hand family protein)
- AT1G13460 (Protein phosphatase 2A regulatory B subunit family protein)
- AT1G48870 (Transducin/WD40 repeat-like superfamily protein)
- AT1G54450 (Calcium-binding EF-hand family protein)
- AT3G06670 (binding protein)
- AT3G21650 (Protein phosphatase 2A regulatory B subunit family protein)
- AT3G26020 (Protein phosphatase 2A regulatory B subunit family protein)
- AT3G54930 (Protein phosphatase 2A regulatory B subunit family protein)
- AT5G17070
- AT5G25510 (Protein phosphatase 2A regulatory B subunit family protein)
- AT5G28850 (Calcium-binding EF-hand family protein)
- AT5G28900 (Calcium-binding EF-hand family protein)
- AT5G44090 (Calcium-binding EF-hand family protein)
- AT5G49390
- ATB BETA (Protein phosphatase 2A, regulatory subunit PR55)
- ATB' ALPHA (Protein phosphatase 2A regulatory B subunit family protein)
- ATB' BETA (Protein phosphatase 2A regulatory B subunit family protein)
- ATB' DELTA
- ATB' GAMMA (Protein phosphatase 2A regulatory B subunit family protein)
- B ALPHA (protein phosphatase 2A 55 kDa regulatory subunit B alpha isoform)
- FYPP3 (flower-specific, phytochrome-associated protein phosphatase 3)
- INH3 (inhibitor-3)
- PP2A-4 (protein phosphatase 2A-4)
- PP2AA2 (protein phosphatase 2A subunit A2)
- PP2AA3 (protein phosphatase 2A subunit A3)
- RCN1 (ARM repeat superfamily protein)
- SOS3 (Calcium-binding EF-hand family protein)
- TOPP1 (type one protein phosphatase 1)
- TOPP2
- TOPP3
- TOPP4
- TOPP5

GO term: protein serine/threonine phosphatase complex
A complex, normally consisting of a catalytic and a regulatory subunit, which catalyzes the removal of a phosphate group from a serine or threonine residue of a protein.
Identifier: GO:0008287
Parent terms: is a phosphatase complex
Child terms with annotated genes: protein phosphatase type 2A complex (22); protein phosphatase type 1 complex (6); calcineurin complex (1); protein phosphatase 4 complex (3)
